Organism: Rattus norvegicus
Source: Gene Ontology annotations
Aspect: biological process
Evidence codes: IBA biological aspect of ancestor; IEA electronic annotation; ISO sequence orthology; ISS sequence or structural similarity

Genes annotated directly (11):
- Rab20 (RAB20, member RAS oncogene family): involved in, IEA; ISO
- Rab39a (RAB39A, member RAS oncogene family): involved in, IBA; IEA; ISO
- Pla2g5 (phospholipase A2, group V): involved in, ISS; ISO
- Cln3 (CLN3 lysosomal/endosomal transmembrane protein, battenin): involved in, ISO
- Arl8b (ARF like GTPase 8B): involved in, ISS; IEA; ISO
- Syt7 (synaptotagmin 7): involved in, ISS; ISO
- Rab7b (Rab7b, member RAS oncogene family): involved in, IBA
- Rab34 (RAB34, member RAS oncogene family): involved in, ISS; IBA; ISO
- Tmem175 (transmembrane protein 175): involved in, ISS; IEA; ISO
- Rab7a (RAB7A, member RAS oncogene family): involved in, ISS; IBA; ISO
- Pikfyve (phosphoinositide kinase, FYVE-type zinc finger containing): involved in, IBA; IEA; ISO

Further genes annotated to more specific terms (1):
- Spg11 (SPG11 vesicle trafficking associated, spatacsin)

GO term: phagosome-lysosome fusion
The creation of a phagolysosome from a phagosome and a lysosome.
Identifier: GO:0090385
Parent terms: is a vesicle fusion; part of phagolysosome assembly
Child terms with annotated genes: phagosome-lysosome fusion involved in apoptotic cell clearance (1)
